Phox2a (paired-like homeobox 2a)
Mus musculus, UniBind robust binding sites

Method: ChIP-seq peaks with a well-placed motif match, within 1000 bases of a transcription start site; from most of the collection's experiments

Genes with a site, most supported first (1):
Atg4c
